Set: MDA-MB-415
Species: Homo sapiens
Database: Enrichr library DepMap WG CRISPR Screens Sanger CellLines 2019
Set type: genes whose CRISPR knockout reduces the fitness of a cancer cell line
Resource: https://depmap.org/

Genes (242):
ABHD17B, ABI1, ACACA, ACTB, ADAM21, ADAR, ALG10, ALG10B, ANGPTL3, ANKHD1, ANLN, ARMC5, ATP5F1B, ATP5ME, ATP5MF, BAZ1B, BBS5, BCAP29, BIRC2, BIRC6, BORCS5, BTAF1, BUD13, C19orf25, CAMSAP2,
CAPZA2, CC2D2B, CCNB1, CDAN1, CDC25B, CDCA3, CDK4, CELSR2, CENATAC, CKS2, CNTN1, CORT, COX7C, COXFA4, CPSF4, CXCL10, CXCL11, CYCS, DDX3X, DEFB114, DHX30, DMRTC1, DNAJC11, DNAJC9, DNM1L,
DNMT1, DPY30, DRD5, DYNLL1, EIF2B1, EIF3H, EIF4A2, EIF4G1, EIF4G2, EP400, ERGIC2, ESR1, ETFRF1, FAIM, FAR2, FGFR2, FGFR4, FOXA1, FUBP1, GCNT3, GFM1, GHITM, GML, GNGT1, GPX4,
GRAP, GYPE, H2BC18, H2BC21, HEPN1, HGS, HNRNPA1, HSPD1, HUWE1, HYDIN, IFNA21, ING3, INTS10, INTS15, KANSL1, KBTBD3, KCTD9, KRAS, KRT8, KRTAP5-8, KRTAP9-2, LCE1C, LCE2B, LCE3D, LIMS4,
LRRC37A3, LUC7L2, MAP3K7, MAPKAPK5, MBOAT2, MBTPS1, MCL1, MCPH1, MED26, MED8, MIB1, MICOS10, MIMS1, MLST8, MRPL17, MRPL35, MRPL41, MRPL47, MRPL53, MRPL9, MRPS25, MRPS35, MRPS9, NARS2, NCKAP1,
NEK2, NEMP2, NOAZFP, NOL11, NOTCH2NLA, NSMCE2, NT5C3A, NUP42, NUP58, NXF2, OSGIN2, OTUB1, PAF1, PAICS, PAPOLA, PDCD2, PDCL2, PHGR1, PIK3CB, PLA2G10, PNISR, POLR2M, POLRMT, PPAN-P2RY11, PPP1R15B,
PPP2CA, PRAMEF2, PRKAR2A, PRP4K, PSMD8, RAB1B, RANBP2, RB1CC1, RBM48, REV3L, RFC1, RFK, RICTOR, RMI1, RNF128, RPAIN, RRAGC, RWDD4, SASS6, SAT2, SCAP, SDHB, SDHD, SFSWAP, SKP2,
SLC25A31, SLC38A2, SLF1, SMG7, SNHG32, SPDEF, SPIN2A, SRC, SSX1, STAM, STK3, STT3A, STX4, STXBP3, SUCLA2, SYNCRIP, TAAR1, TAF4B, TAF5L, TAMM41, TAS2R39, TBP, TBX3, TCEAL7, TFAM,
TFAP2A, TFB2M, TFDP1, TGIF1, TIMM23, TM9SF3, TMEM11, TMEM168, TMEM258, TMSB15A, TRAF2, TRPM7, TTC7A, TYMS, UBC, UBE2D2, UBE2W, UGT2B15, UGT2B7, USE1, USP12, USP8, VCF2, VCX, VCX2,
VPS37A, VTA1, WASF2, WDR26, WDR55, WNK1, XAGE3, YARS2, YPEL5, ZC3H13, ZFX, ZNF285, ZNF429, ZNF596, ZNF69, ZNF790, ZNF91
